Organism: Xenopus tropicalis
Source: Gene Ontology annotations
Aspect: biological process
Evidence codes: ISS sequence or structural similarity

Genes annotated directly (1):
- znf703 (zinc finger protein 703): acts upstream of or within, ISS

Further genes annotated to more specific terms (1):
tmx1

GO term: negative regulation of homotypic cell-cell adhesion
Any process that stops, prevents, or reduces the frequency, rate, or extent of homotypic cell-cell adhesion.
Identifier: GO:0034111
Parent terms: is a negative regulation of cell-cell adhesion; is a regulation of homotypic cell-cell adhesion
Regulates: negatively regulates homotypic cell-cell adhesion
Child terms with annotated genes: negative regulation of platelet aggregation (1)
